Organism: Drosophila melanogaster
Source: Gene Ontology annotations
Aspect: biological process
Evidence codes: IMP mutant phenotype

Genes annotated directly (2):
- mir-375 (mir-375 stem loop): involved in, IMP PMID:33078445
- Bx (Beadex): involved in, IMP PMID:31426557

GO term: negative regulation of locomotor rhythm
Any process that stops, prevents or reduces the frequency, rate or extent of locomotor rhythm.
Identifier: GO:1904060
Synonyms: down regulation of locomotor rhythm; down-regulation of locomotor rhythm; downregulation of locomotor rhythm
Parent terms: is a negative regulation of circadian rhythm; is a negative regulation of behavior; is a regulation of locomotor rhythm
Regulates: negatively regulates locomotor rhythm
